Phenotype: nodal signaling pathway
Species: Danio rerio
Database: ZFIN single-gene phenotypes, by affected structure or process
Description: The series of molecular signals initiated by nodal protein binding to an activin receptor on the surface of a target cell, and ending with the regulation of a downstream cellular process, e.g. transcription.
Identifier: GO:0038092
Synonyms: nodal signaling; nodal signalling pathway
Parent terms: is a activin receptor signaling pathway
Aspect: biological process

Genes whose perturbation gives this phenotype (10):
- ybx1 (Y box binding protein 1): (premature) ybx1<sa42/+> ZDB-PUB-130919-1
- tdgf1 (teratocarcinoma-derived growth factor 1): (decreased occurrence) WT + MO1-tdgf1 ZDB-PUB-160415-6
- fscn1a (fascin actin-bundling protein 1a): (decreased occurrence) TU + MO1-fscn1a ZDB-PUB-160823-6
- rab5ab (RAB5A, member RAS oncogene family, b): (decreased process quality) WT + MO1-rab5ab ZDB-PUB-141206-3
- lft1 (lefty1): (increased occurrence) WT + MO3-lft1 ZDB-PUB-160415-6
- dchs1b (dachsous cadherin-related 1b): (decreased process quality) dchs1b<fh275/fh275>; a147Tg ZDB-PUB-150711-1; (decreased process quality) dchs1b<fh275/fh275> ZDB-PUB-150711-1
- spaw (southpaw): (disrupted) WT + MO1-spaw ZDB-PUB-090417-1
- ldb2a (LIM domain binding 2a): (increased process quality) WT + MO2-ldb2a ZDB-PUB-150211-16; (increased process quality) WT + MO1-ldb2a ZDB-PUB-150211-16
- smad4a (SMAD family member 4a): (decreased process quality) smad4a<fci101/fci101> ZDB-PUB-211106-4
- tbxta (T-box transcription factor Ta): (disrupted) WT + MO1-tbxta ZDB-PUB-090417-1
